Organism: Homo sapiens
Source: Enrichr library Metabolomics Workbench Metabolites 2022
Set type: enzymes and proteins linked to a metabolite
Resource: https://www.metabolomicsworkbench.org/

Genes (9):
- NOS1 (nitric oxide synthase 1)
- NOS3 (nitric oxide synthase 3)
- GATM (glycine amidinotransferase)
- ARG2 (arginase 2)
- NOS2 (nitric oxide synthase 2)
- ASL (argininosuccinate lyase)
- RARS2 (arginyl-tRNA synthetase 2, mitochondrial)
- CARNS1 (carnosine synthase 1)
- AZIN2 (antizyme inhibitor 2)

Gene set: Arginine
